# HP_ABNORMAL_EYELASH_MORPHOLOGY

Organism: Homo sapiens
Source: MSigDB 2026.2.Hs, Human Phenotype Ontology

Abnormal eyelash morphology. An abnormality of the eyelashes. [https://orcid.org/0000-0002-0736-9199]

Members (333):
POLR1D, SPEN, FBXO11, MAU2, LMNA, RMRP, ORC1, ATXN7L3, KRT25, GTPBP2, CHMP1A, SMARCC2, BRD4, ATP6V1B2, MGAT2, AXIN2, PLK4, KMT2A, RHOBTB2, EGFR, LTV1, NCAPG2, HLA-DRB1, REL, KCNN3,
IKBKG, PGM2L1, TIMM50, ASCC3, FGF10, CTCF, DVL3, DSP, FAS, MED27, SPINK5, EPS8L3, FBXL4, SMARCD1, PLCD1, KDM6B, FBN1, PUM1, CAMTA1, VARS1, DKC1, HOXC13, GJB2, PAX3, GTF3C3,
TERT, EDAR, RNF2, TWIST2, POLR1B, ASXL3, WRAP53, TENT5A, GJA5, TSHZ3, SPOP, DPH5, BMP1, BRAF, RAC3, MARK2, SLCO2A1, RNU4-2, MAF, RNU2-2, POLR3A, SATB2, FAM111B, ROR2, FLNA,
TAF1, MC1R, TYRP1, MBD5, NXN, EDA, HDAC8, PPFIA3, BORCS8, PNPLA6, MITF, FGF5, RPL21, EP300, SMARCE1, CDH3, MAB21L2, MAP2K1, CAMKMT, RAD21, BCL11A, ESAM, SEPHS1, APCDD1, GTPBP1,
SLC3A1, JKAMP, BLM, DSG4, SMOC1, SLC25A24, SNRPE, CNOT2, SHOC2, COL11A1, KMT2D, TUBGCP4, HSPG2, SOX11, GJA8, DEPDC5, SOX10, SF3B4, ANAPC1, H4C5, SAT1, EDNRB, EDARADD, AFF4, TGM1,
KRAS, KRT83, NF1, CYP4F22, KIT, KRT81, OCA2, SMC1A, STAG1, MAN1B1, CLP1, LIPN, HID1, DONSON, GJA1, TMCO1, CHD6, DDB1, NOTCH2, CDSN, CLDN1, XYLT1, COX5A, CDH1, CILK1,
ARID1B, TCOF1, WNT10A, SMARCA2, FRMD4A, LSS, EDNRA, VPS51, TBCK, NRCAM, PTPN22, NECTIN4, YARS2, IRX5, FZD2, PPM1B, SOX18, RECQL4, CCDC47, SNAI2, HR, NIPBL, EBP, SMARCA4, MAP2K2,
TP63, DPH1, RAG1, SMC3, SMAD4, NIPAL4, ZNF699, ITGA3, DCLRE1C, ABCA12, DSC3, RECQL, LRP1, HPGD, PUF60, KCNK4, KDM6A, UROS, KREMEN1, MOGS, MDGA2, ARID1A, JUP, LTBP1, FIG4,
PIGB, SHANK3, DOCK7, PRR12, RIPK4, INPP4A, DHCR7, ACD, NECTIN1, WDR83OS, DVL1, CSF1R, TRPS1, STAG2, CWC27, GJB6, NAA10, EDN3, NPM1, KIF11, SMARCB1, TERC, ST14, BRCA1, BICRA,
MBTPS2, LTBP3, HECTD4, HPDL, ASXL2, BANF1, PHGDH, ALDH3A2, PKP1, ALOX12B, HRURF, LIPH, CACHD1, EXOC8, KRT74, FOXC2, VPS33A, CHD1, DPYD, CANT1, SLC30A9, UROD, KCNK9, CSGALNACT1, POLR1C,
TUBGCP6, VAC14, MPLKIP, SULT2B1, ASPRV1, ABCC9, CDC42BPB, GATA1, MADD, CST6, CREBBP, TINF2, HCCS, ODC1, TSR2, ALOXE3, PYCR2, XPO1, MYO5A, VPS13B, SOX4, RNU4ATAC, SLC6A9, TYMS, ALX1,
CTNND1, DOLK, NOTCH3, ALX4, RUSC2, KRT85, DPF2, MLPH, WDR35, FGFR1, DENND5A, KRT86, WNT5A, LEF1, NHP2, ZFX, SEC31A, GNB2, ARID2, NDUFB11, ARHGEF2, ACTB, SLC35C1, NOP10, DRG1,
DLX4, RAG2, KCNJ8, KANK2, CNTNAP2, UFC1, RNU12, USB1, PACS1, PUS1, RPS23, COX7B, KCNH1, TAF6, C1GALT1C1, ANTXR1, PARN, B4GALT7, ZMPSTE24, SDR9C7, RTEL1, SRCAP, LMNB1, KRT71, PREPL,
SLC4A10, FRAS1, CTC1, MAB21L1, LPAR6, AP3B2, OTUD6B, TBX4

Exact source: HP:0000499
